Organism: Homo sapiens
Source: Orphanet rare diseases and associated genes

Associated genes (1):
- COL3A1 (collagen type III alpha 1 chain): disease-causing germline mutation(s), PMID:10819545

Disease: Acrogeria
A rare premature aging syndrome characterized by atrophy of the skin and subcutaneous tissue involving predominantly the distal parts of the extremities, resulting in prematurely aged appearance of the hand and feet. Another prominent feature is the characteristic facies with hollow cheeks, beaked nose, and owl-like eyes. Additional, non-dermatological manifestations, like bone anomalies have been described in some patients. Mode of inheritance has not been definitively established.
Identifier: ORPHA:2500
Parent terms: is a Premature aging; is a Rare syndromic intellectual disability without multiple congenital anomalies/dysmorphic syndrome
